Cancer of Digestive System
Homo sapiens, DisGeNET, all sources

UMLS: C0751075
Class: Neoplastic Process

Score 0.3 or more (2):
GHSR, TYMS

Score below 0.1, mostly text-mined (69):
- ACE (angiotensin I converting enzyme)
- MIR146A (microRNA 146a)
- HOTAIR (HOX transcript antisense RNA)
- PTGS2 (prostaglandin-endoperoxide synthase 2)
- PVT1 (Pvt1 oncogene)
- TNF (tumor necrosis factor)
- BRCA1 (BRCA1 DNA repair associated)
- BRCA2 (BRCA2 DNA repair associated)
- CRKL (CRK like proto-oncogene, adaptor protein)
- CRP (C-reactive protein)
- CYP2A6 (cytochrome P450 family 2 subfamily A member 6)
- CYP2C19 (cytochrome P450 family 2 subfamily C member 19)
- BRINP1 (BMP/retinoic acid inducible neural specific 1)
- DPP4 (dipeptidyl peptidase 4)
- FHL1 (four and a half LIM domains 1)
- GLI1 (GLI family zinc finger 1)
- HGF (hepatocyte growth factor)
- HIF1A (hypoxia inducible factor 1 subunit alpha)
- HK2 (hexokinase 2)
- HOXB7 (homeobox B7)
- KRAS (KRas proto-oncogene, GTPase)
- LCN2 (lipocalin 2)
- LOXL2 (lysyl oxidase like 2)
- MCAM (melanoma cell adhesion molecule)
- MET (MET proto-oncogene, receptor tyrosine kinase)
- MMP7 (matrix metallopeptidase 7)
- MT-CO2 (mitochondrially encoded cytochrome c oxidase II)
- MTR (5-methyltetrahydrofolate-homocysteine methyltransferase)
- NEK2 (NIMA related kinase 2)
- OGG1 (8-oxoguanine DNA glycosylase)
- PIK3R2 (phosphoinositide-3-kinase regulatory subunit 2)
- CCL2 (C-C motif chemokine ligand 2)
- STAT3 (signal transducer and activator of transcription 3)
- TCF4 (transcription factor 4)
- TLR2 (toll like receptor 2)
- TLR4 (toll like receptor 4)
- TP53 (tumor protein p53)
- VEGFA (vascular endothelial growth factor A)
- SPOP (speckle type BTB/POZ protein)
- ADAM9 (ADAM metallopeptidase domain 9)
- KLF4 (KLF transcription factor 4)
- FLOT1 (flotillin 1)
- NDRG1 (N-myc downstream regulated 1)
- PPARGC1A (PPARG coactivator 1 alpha)
- TPX2 (TPX2 microtubule nucleation factor)
- PDCD4 (programmed cell death 4)
- SETD2 (SET domain containing 2, histone lysine methyltransferase)
- CD274 (CD274 molecule)
- NOX4 (NADPH oxidase 4)
- MAGEC2 (MAGE family member C2)
- CYRIB (CYFIP related Rac1 interactor B)
- ZFR (zinc finger RNA binding protein)
- UGT1A7 (UDP glucuronosyltransferase family 1 member A7)
- CCAR2 (cell cycle and apoptosis regulator 2)
- AFAP1-AS1 (AFAP1 antisense RNA 1)
- HAVCR2 (hepatitis A virus cellular receptor 2)
- LINC00261 (long independently transcribed non-coding RNA 261)
- NEAT1 (nuclear paraspeckle assembly transcript 1)
- RSPO2 (R-spondin 2)
- MALAT1 (metastasis associated lung adenocarcinoma transcript 1)
- MIR126 (microRNA 126)
- MIR17 (microRNA 17)
- MIR224 (microRNA 224)
- MIR410 (microRNA 410)
- MIR486-1 (microRNA 486-1)
- CRNDE (colorectal neoplasia differentially expressed)
- UCA1 (urothelial cancer associated 1)
- MIR608 (microRNA 608)
- MTCO2P12 (MT-CO2 pseudogene 12)
